# mmu-miR-301b-3p

Organism: Mus musculus
Source: Enrichr library miRTarBase 2017
Set type: experimentally supported targets of a microRNA
Resource: http://mirtarbase.mbc.nctu.edu.tw/

Genes (375):
Skida1 Ubl3 Fam117b Arel1 Slc7a11 Sh3d19 Fcho2 Ap1m1 Inpp5e Brms1l C1galt1 Rab10 Ubxn4 Pianp Ficd Msi2 Slc47a1 Grem2 Mgll Strip2 Tnpo1 Acvr1 Cyp46a1 Klf10 Sorbs2
Atf2 Mcm7 Epc2 Szrd1 Arhgap24 Ralgps1 Cep112 Abca1 Zhx3 Nhsl2 Eogt Slc39a10 Cntn3 Tecpr1 Kmt5b Scn3b Hspa12a Map1b Lrch1 Shtn1 Slc9a2 Slc1a2 Csmd1 Cyb5d2 Dsel
C5ORF22 Nap1l3 Papss2 Klf9 Ankrd26 Nudt11 AU040320 Fbxw5 Dcun1d2 Ctso Zcchc24 Asxl3 Npy2r Ppp2ca Fnbp1 Parg Sephs1 Lrtm2 Chrna7 Wdr47 Timp2 Cacna2d1 Cpeb4 Gng12 ZNF597
Tgfbr1 Galc Adh5 Psd3 Pbxip1 Lsamp Fat3 Znfx1 Haus6 Golt1b Csrnp2 Aplp2 Jtb Map3k12 Ski Snx27 Adarb1 Pik3c2b Cmtm6 Rnf103 Atp2a2 Zmat3 Txnip Iqgap2 Ankrd52
Arhgap29 Fkbp1b C17ORF75 Zfand4 Kcnt2 St8sia3 Cblb Pea15a Ralbp1 Prrg3 Gfra2 Cnr1 Trib2 Grb10 Sp1 Rnf128 Fstl5 Sema4g Dph3 Mtss2 Jmy Cln6 Cyp4x1 Gid4 Prkch
Arrdc3 Tef Ro60 Rb1 Mtcl3 Nfatc3 Sall3 Tspan9 Sh3rf3 Xrn1 Dynll2 Rnf38 KIAA1549L Gria4 Scaper Zdhhc8 Hlf Adpgk Aspscr1 Nfya Traf3 Snn Lrp1b Mtmr6 Zfp41
Xpnpep3 Cdc42 Grin3a Snip1 Ednrb Hecw2 Sgcb Map3k5 Aldh3a2 Fzd6 Ppm1l Tenm3 Stard13 Atp2b2 Ing2 Wdr44 Agfg1 Naa50 Arpc4 Prnp Cep120 Tmcc1 Socs6 Cltc Auh
Ppp1cb Nrarp Sel1l3 Pygo2 Slc17a7 Frmd4a Nf1 Usp32 Enpp4 Hdac8 Wnk1 Foxo3 Ppm1d Gramd1a Robo1 Them6 Frmpd4 Npat N4bp1 Tmem245 Ywhab Usp33 Kdm2a Itm2b Slc24a2
Myh10 Mtmr4 Cmtm3 Cds2 Aff4 Tmx4 B3galnt1 Rnf11 Pfn2 Rhod Zkscan8 Smoc2 Rragd Setd7 Gpcpd1 Stam Pi4k2a Nudcd3 Adcyap1r1 Errfi1 Tmem25 Gadd45a Lrrc55 Cdc42bpa Apcdd1
B3galt2 Zdhhc20 Scamp5 Ezh1 Klf7 Polk Zbtb37 Il6st Smap1 Nfia Ttyh3 Srsf2 Stim2 Eno2 Zeb2 Tmed4 Reps2 Nup62 Dnajc9 Cttnbp2nl Ca12 Adamts8 Epdr1 Atrn Papola
Simc1 Inhbb Flvcr2 Arhgap21 Rala Psme4 Usp3 Gtf2i Adam19 Mprip Acbd5 Adam10 Fgfr1op2 Hprt1 Gpr158 Homez Kif5a Abl2 Glrx5 Rab11b Hmgcll1 Chst1 Rnf216 Rph3a Cox5b
Grin2b Adam22 Ldlrad4 Heg1 Nsd3 Kif5c Camk2n1 Pank1 Syt1 Meox1 Antxr1 Zfp217 Ldlr Tspyl2 Dpysl2 Incenp B4galt6 Tex2 Mlh3 Drd1 Ankra2 Dcbld2 Pros1 Kcna1 Septin4
Slc49a4 Btbd7 Etv5 Pigk Scara5 Clu C1ORF27 Phf3 C6ORF62 Rb1cc1 Sema3c Npnt Pex11a Cav1 Ccn3 Ube3b Enpp5 Cxcl14 Tbc1d12 Kif21a D130043K22Rik Cds1 Ythdc2 Mtmr12 Taok1
Patl1 Rasgef1a Rgs7bp Slc35f3 Pafah1b1 Gabbr2 Lamp1 Htr5a Mfap3l Zbtb1 Asic2 Ppp6r3 Slc17a6 Etnk1 Ndufs4 Lgals8 Slitrk5 Cd81 Rab11fip4 Arap2 Zmym2 Fermt2 Esyt2 Nfix Cnot10
Hpca Sec63 ZNF275 Zfp24 Ccdc88a Slc24a3 Arl6ip1 Tacc1 Mul1 Ldhb Pde4b Fam184a Tmem9b Fyn Mindy2 Stxbp5l Dpp6 Picalm Atp6v1h Atpsckmt Lnpep C6ORF120 Rgma Ppp1r21 Tnfrsf21
